Organism: Homo sapiens
Source: GTRD 20.06
Method: at least one ChIP-seq meta-cluster of the factor in the promoter, -1000 to +100 bp from the transcription start site

Bound genes (1592):
CASP9, RFFL, METTL14, AC009097.4, SRI, ZNF17, SIRT3, PRKAB1, TMEM161B-DT, PPP1R13L, RGS9, RPLP2, SPINK5, ENSG00000215483, PTK6, MVK, CCDC159, EFNA5, TRA2A, EHD1, FAM47E, GREB1L, ZFYVE1, LCMT1-AS1, PPIG,
KMT5A, PMS2, PRPF6, NTNG1, ZSCAN22, C1orf56, CWC22, MYBPC1, KBTBD6-DT, MTMR2, CDCA3, CLDN7, STEAP2, ENSG00000261717, RXRB, EGR1, ENC1, ENSG00000271430, WDPCP, AC011445.2, ENSG00000237945, CHN1, L3MBTL2, LIMCH1, CCNI,
SNX3, NDC80, EMC6, CEP170, DDX42, CEP41, EMC10, FCF1, CHCHD6, ITGA1, HDAC8, LINC02024, PPFIBP2, TRIP4, TMEM170A, AC093249.2, MICOS13, ATG5, METTL26, ZFP36L2, CASP8, UQCC4, AC062015.1, ENSG00000255139, TOGARAM1,
ZNF830, CFI, ELOC, CCDC191, NFKBIZ, FZD3, EOLA1-DT, ENSG00000146147, LARS2, KYAT1, H2AX, NRDC, SRSF3, VILL, IFT140, WSB2, SHPK, ELP3, SLC12A9, SAMD10, LTN1, CUX1, FLG-AS1, ENSG00000239969, SH2D6,
POLR2B, LINC01089, LDHA, DYRK4, TMEM70, SZT2, ZNF341-AS1, AL023803.3, CLASP1, ODR4, RPL24, HOXB4, DFFA, TM7SF3, TMEM115, PAK1IP1, NUBP2, EPM2AIP1, ZNF143, SATB2, HSD11B1L, NCAPD3, MEMO1, CHRNB1, DNAH7,
BAG4, CYP2R1, MRPL30, GABPA, ZBTB37, RPL26L1, ENSG00000246560, KCNK6, PPM1L, NFKBIB, AC008572.1, ZNF79, MYL6, CDCA5, OR13C2, TFIP11, ERCC5, PMF1-BGLAP, DNAH11, MMACHC, LSM1, LMAN2, TMEM39A, RPL29, PPP2CA,
EMC1, TIMM8B, ENSG00000268870, RPGRIP1L, CCDC93, LCMT1, C6orf141, AL161937.1, USP22, AIMP1, EPCIP-AS1, CCDC86, AC020910.5, MRTO4, ANKRD11, RAPGEF6, VPS26B, WTAP, RPS9, MAN1B1-DT, CCDC126, EFL1, RPL26L1-AS1, WNT5A, VPS4B,
CDKN2C, RNF145, RHOF, ENSG00000267059, ACTR1A, CEP83, PCLAF, ZFAS1, ENSG00000111780, MED15, NPIPB8, RTTN, ZER1, PBX1, METTL15, ENSG00000179362, AC243773.2, ENSG00000227028, AC006483.2, PTCH1, VPS53, UTRN, SLC39A7, CSGALNACT1-AS1, FHL1,
ZCCHC14, AC009961.1, CTU1, ZC2HC1C, BLOC1S3, CPEB4, SETDB1, CIRBP, RN7SL418P, ENSG00000277602, ZNF302, YIPF5, SLC35A3, MCMBP, SNORD12C, CYB561D1, EFCAB5, CHMP4B, REXO2, ENSG00000224727, KRTAP4-9, CTNS, SMIM30, FAHD2A, NUDCD1,
INO80B, YWHAE, NME1-NME2, ZFP36, AC091820.2, TMEM38A, NHLRC3, ENSG00000255292, ZNF526, ACTL6A, SIAH1, RNU4-1, PTMA, AREL1, ENSG00000224671, USP40, WDR74, PRLR, ENSG00000259354, CASP4, ATP10B, GOLGA4, NUDCD3, MITD1, PIGC,
POLR1G, GDAP1, EPS15-AS1, ITGB5, PPRC1, MAN1B1, PPP1R21, PM20D2, BMS1, UQCR11, BCL11A, TSPAN12, SUPT7L, ENSG00000245750, ZBTB35, NCLN, CCNB2P1, KDM1A, GTF2H4, AL136298.1, KDM4A, SF3B6, PMPCB, MIR4495, RNU5A-1,
THSD4, HNMT, NUTF2, POU2F1, PNLIPRP1, ZSWIM3, PPP1R12B, FBXL9P, LOC101929106, TMEM102, HYKK, AQR, SERGEF, SCARNA2, SLC39A9, CDK8, ENSG00000247844, HIKESHI, TYW5, EOLA1, TNK2, LPXN, NGDN, CDH17, AC003991.1,
HOXA7, AC015795.1, DPH6-DT, ENSG00000224157, SNRPF-DT, NXT2, DAXX, BCL6, SNRPC, PDXP, SLC37A4, CAND1, ADGRG6, AC092068.1, PRPF18, NFIB-AS1, SMIM7, WDR46, RNU11, SHOC2, AC090260.1, STARD10, WDR83OS, ZNF408, MRPS14,
NR2F2-AS1, STK31, CYB561D2, SCHIP1, ZNHIT1, SLC30A10, AC091271.1, RNU4-86P, WDR62, RNU5E-4P, CRYGC, LRATD2, AL137856.1, ENSG00000274919, LTBP1, EMG1, LONP2, PRCP, SKP1, TRIM31, LINC03017, SECISBP2, ENSG00000272772, TRIP12, ENSG00000272273,
PALM3, PACS1, PTPRO, MIR7-2, PABPN1, FADS2, RAB7A, BBX, PGAP3, MIR194-1, LOC100129589, FLOT1, CATIP-AS1, HDAC9, RHCE, SFXN5, AL121790.2, MAP1S, SLC35B1, PIM1, HES4, IDH3B, VWA8, SMG5, KBTBD6,
NOL8, SNX11, RPL13A, DXO, ENSG00000272192, PDE7A, ZC3H12D, AC242426.2, NACA4P, ASTE1, AD000671.3, TRIP10, NSMAF, OSCAR, SPC25, PROSER1, RANBP2, ENSG00000223745, CCDC47, PRR15L, CSTF1, KRR1, MICU1, DYNC2I1, TFIP11-DT,
MRPL46, CAPN8, GRHL2-DT, WDR82, ZNF589, CLPTM1, RFC4, METTL14-DT, ERBB2, TRAPPC3, THAP11, IQCH, LOC100996437, DHX30, CYP1B1, IRGQ, ZFYVE19, ERCC2, AP000347.2, FZR1, VPS41, KIF18A, TJP2, ARHGAP26, ODAD3,
SNRPF, VASP, ENSG00000224086, TBC1D22A, MAGI1, AL353651.1, GBA1, HGSNAT, PRKAR1A, SPATS2L, EIF2S1, FRMD4B, ADORA1, DNAJC2, TCTN3, RPTOR, ATPAF2, NDUFS5, NUP58, TTC22, AP003123.1, BMS1P4-AGAP5, PSMC5, RNF44, DYNC2I2,
LINC01411, ARL6IP1, FAM114A2, ENSG00000250603, VARS2, NBPF1, MLLT3, HGD, TGDS, EMG1-1, AC016831.1, AL590787.1, AP3S2, CAPZA2, VRK1, PIGO, TTC14-DT, TRBV30, SUPV3L1, ZDHHC5, PIP5K1B, NNT, PCBP1, MPLKIP, LOC100421347,
ENSG00000252211, SERBP1, LMO7, FUBP3, RPL7P30, MIR8059, AC010319.3, COPE, NEDD8-MDP1, KAT7, CCDC15, RPS13, PSMD13, ENSG00000214439, AC068473.5, BLTP3B-DT, USP11, ID2-AS1, NIFK-AS1, TSG101, DNAJC17, SNHG10, AP000431.2, CNTNAP2, ABCB8,
SCYL3, GPR108, PPOX, ZNF138, KAZN, TMEM101, PLEKHA8P1, PTBP1, KPTN, RSPH1, CDH26, CYP51A1, NDUFA3, ENSG00000277269, XPNPEP1, ABHD2, ENSG00000268858, MDH1, MCTS2, AC009097.2, RNU6-450P, AC074044.1, RPS27, N4BP1, PRKCSH,
PIWIL2, GUCY2C, MAPKAPK3, TUBB2B, HPS5, GIRGL, ENSG00000187534, ENSG00000253552, PPP2R5B, STK3, ENSG00000246334, KRT8, FOCAD, RBM22, ZPR1, MYO5B, DHX35, TOR3A, ENSG00000261832, RXFP1, PEX12, CARD14, TBC1D16, PTS, ABR,
ENSG00000250629, FAM228B, CSNK1G1, CAPN10, HCFC1R1, RN7SL346P, PCCB, GPRC5C, TIAM1, ATAD2, TTC6, ZFP91, CENPK, NRP1, HUS1, RBM41, EPHA4, SCP2, NAGPA, ENSG00000274760, TAGAP-AS1, AF064860.1, PRDM1, ENSG00000268790, CDCA8,
ENSG00000279114, PSD3-AS1, TECR, PSEN1, EEF1A1, LAMA3, MRPS11, THAP1, MFSD11, NR4A2, GAS5, COX7A2L, MRPL44, TTC28, TOM1L2, CGGBP1, DDX18, ZBED8L, ZNF181, LOC389602, TLE4, AC008063.2, RPL7AP82, PSMC2, NWD1,
MIR3681HG, ENSG00000270024, ENSG00000272104, LINC02709, MEST, DDIT4-AS1, TOR4A, CCT6B, CRYZL1, BROX, AC116025.2, AADAT, MRPS25, SOX6, ENSG00000232606, TTF2, BMS1P4, ZNF213, MYCL, MACO1, LINC01363, ZNF785, AMN1, COX15, ARPP19,
ENSG00000269590, ARHGAP29-AS1, RNU6-316P, ANKRD13D, SLC35B4, NEDD8, GUSBP11, AMOTL2, PCBP1-AS1, DDX47, ENSG00000213594, IFTAP, ENSG00000245059, C5orf52, TTC14, PKIB, AC129492.2, DIAPH1, NPRL2, PAFAH1B2, NDUFB4, TMEM150B, ENSG00000254678, DDX49, PCSK9,
TSPAN1, CD109, UBE2D3, KCNIP2, ENSG00000253111, ENSG00000224505, GLRX5, FAM227B, HOXA9, HOMER1, CDK12, PRKCI, PDE11A, NOL6, GTF2B, STIM2-AS1, AURKA, MACC1, MTBP, SUGCT, HNF4A, ENSG00000258325, MAP4K1, ENSG00000279022, LINC00886,
STK11IP, ZNF251, DUS2, EGFR, CDC6, INKA2, TUFT1, NOA1, AL365436.2, ENSG00000232874, APH1B, ACOT8, PSMG3, Y_RNA, MYO10, SCML1, ENSG00000267174, PEAK1, ZNF23, SLC38A11, NFIC, ACYP2, INO80B-WBP1, C11orf24, ITGB3BP,
AARS2, RTRAF, METTL8, AC074286.1, PFDN6, ENSG00000141858, MET, TBL3, AC005523.1, ZNF324, DDX27, ZNF436-AS1, RNU5B-1, TNFRSF10B, SUPT4H1, AL033384.1, E2F2, AC245052.1, PLOD3, CGRRF1, PEX39, ST20, CDC27, ENSG00000228082, LOC105370921,
SRRM5, SPRTN, SEC24C, LINC01619, ZNHIT2, ACBD4, PCBP2, AP001178.1, VIPAS39, RAB2B, AC087623.1, CTDP1, GPR107, SPATS2, MIR5091, MRPL51, ISY1, RFX2, ZNF443, AC004895.1, EIF4G2, DCP1A, RMND1, ENSG00000224647, ENSG00000267740,
MLH1, KPNA1, LINC01133, SNX30, KCTD16, ZNHIT3, MED8, PRCC, AADACP1, MGST1, LRRC8A, TANK, LOC101928053, RPL37, STIM2, GREB1L-AS1, TMEM79, FEN1, ZMAT2, CALCOCO1, MIS12, RDH13, ENSG00000262633, SMCO4, SLC38A9,
METTL3, LOC124902453, PPP1R12C, COX14, NFIX, SNORA21, C1orf21, ALDH18A1, WDR59, AL360012.1, ADAM15, CHD1, SNAP23, HOXA-AS3, YTHDC1, NXN, PGM3, PEMT, NCAPD2, PPIL3, ENSG00000278708, AIDA, BCAT1, RNU4-2, PRPF31,
CFDP1, ANKRD40CL, COL7A1, ENSG00000230658, AC034102.3, CANX, POLN, DISC1, MIB2, KRT18, DESI2, H3-3B, ZNF552, LOC105371006, LIN37, PLEKHJ1, MRPL47, MIR5087, ENSG00000243766, VMA12, USP42, RSPH1-DT, PEX26, ENSG00000254762, FMC1,
TMEM258, MSMP, SMARCAL1, GINS3, LRFN3, GSDMD, CYRIB, YPEL5, AHCYL2, MRPS22, CEP112, SLC4A1AP, ST20-MTHFS, SNHG17, H3C4, IFRD2, SLC30A5, XPC, POP4, DCPH1, SMCHD1, ALKBH7, CIB2, PRKCH, LINC03011,
BBIP1, SLC26A11, MTUS1-DT, SLMAP, SURF6, MTRF1, SMAD3-AS1, CHSY1, PRKAB1-AS1, FTO, PPWD1, MED29, C16orf46, ILF2, GOSR2, FBXO36, AC073641.1, MMADHC, ALG5, ZSWIM8, HACD2, ENSG00000251011, AP005137.2, SKA3, CD55,
SLC37A1, AC124067.4, TMEM161B, PSMB5, NOP53, CACYBP, ENSG00000244167, NUP54, KBTBD7, METTL25B, AC097639.1, DMKN, TMED2, GABPB2, ADO, NDUFB4P2, SYTL2, METTL4, SRSF10, TMEM14A, EGLN3, BTF3L4, NDUFB5, NUDT3, LAD1,
RPP30, ATP6V1D, ENSG00000280265, UBXN8, BRMS1, AHSA1, HIVEP3, MPPE1, ERH, ZSCAN5A, MPV17L2, HEXIM2, CFAP69, NDUFA11, IQCN, TIPARP, C6orf52, SYT9-AS1, ENSG00000188365, VMP1, DFFB, AC016027.1, PAFAH2, IFNGR1, GGCX,
GABARAP, CRACR2B, TFEC, RFTN1, SMG6, FMC1-LUC7L2, CLTC, AC010976.1, RNU5E-6P, LOC112268136, EXOSC7, ENSG00000278013, CDKAL1, ENSG00000230118, AC093620.1, KIAA1191, MIR22HG, PSMD7, ZSWIM1, PSMG4, TRAPPC6A, AC022509.4, RPL7L1, VPS50, RBM27-POU4F3,
FOXD1, MED23, FAM222B, ALKBH8, DUT, MSI2, MAP3K5, PPP1R42, NRP2, DNAJC16, ENSG00000255073, NR5A2, FEZ2, RPL8, PIERCE2, HSPA14, LRP6, MAPKBP1, AMN1-AS1, DEDD2, TAF2, CENPT, HTATSF1, LINC02410, FTSJ3,
ACAD9, GARS1, ANKRD24, TMBIM1, AC010201.1, MAP3K3, ZNF143-AS1, CCDC9, PAPOLA, TMEM94, LOC730098, ENSG00000239523, SLC30A6, SGK1, ENSG00000228293, PFKM, ZCCHC4, CALR3, PJA2, MYL6B-AS1, SIRT6, PLAUR, ALDH1A2, IFT70B, RAD51D,
RNVU1-21, ZNF106, CYTIP, CFLAR, RNU6-1276P, MRPL19, NEAT1, LINC02261, TPK1, ENSG00000278050, BRAF, DCAKD, CEP170B, AC013451.2, PTPRD, DEDD, C1orf226, VMAC, RIC8A, CNPY2, NMT1, MTMR11, MRPL13, CDNF, SETD9,
TEDC1, WBP2, EXOC8, ENSG00000247324, ENSG00000278144, MYL12B, CUTA, ARNT, ENSG00000267314, UNK, NID2, MBTD1, WDR36, CXCL2, ADAP1, TM2D1, CDIPT, FDXR, ENSG00000188185, ZNF608, PSMB6, ERAP1, TMEM123, USP54, WHR1,
DCAF16, DTNB, IMMP2L, PLSCR3, CLRN3, AC103702.1, TMEM208, TADA1, PHB1, APPL2, IDUA, SDCBP2, RPL7L1P8, PAF1, HAUS4, BCAR3, CSGALNACT1, EFCAB7, GMPR2, VAMP8, CEACAM1, SEC23IP, MYO9B, NAA35, AC008440.3,
OSBP, DENND3, ENSG00000245281, BUB1B, C19orf44, PLEKHB2, C1orf105, UQCC1, SYTL5, HAUS8, VPS51, ZNF391, ANKAR, AC132872.3, KLHL7, SOD2, CCDC146, SLC11A2, GRHL2, TMEM41A, HM13, ENSG00000200084, AIRIM, ENY2, LOC124905013,
CAPG, SENP1, NDUFAF6, SCAF1, ENSG00000283299, MIR4682, DERL2, TRMT10C, SDHD, ZNF674, ZCCHC9, GSE1, POLG2, EXO1, ENSG00000120709, AMDHD1, PDGFC, STARD5, RAB27A, FAM110A, UFC1, KIF21A, SSBP1, CDC42SE1, CCDC175,
DMXL2, QTRT2, MNMIP1, JOSD2, ARHGAP32, AC005256.1, MRPS33, GAREM1, C3orf38, CCDC174, C8orf44, TXK, ARHGDIG, LINC01275, SIX5, PHB2, BET1L, TFPT, MANBAL, ENSG00000261215, LAMTOR5-AS1, POU2AF1, CDIPTOSP, LARGE1-AS1, CCPG1,
AL356488.2, RNF39, C12orf57, THAP8, NR1D2, HOXB8, SLC1A5, SHH, ENSG00000176700, CCDC163, PIH1D1, ENSG00000223473, LOC124900410, NIF3L1, PSME3, LINC01778, SMIM31, PPARG, CLN3, RPLP0, SMC1A, SNRNP200, PTX3, VCPIP1, CENPP,
ZSCAN5A-AS1, HNRNPA3, GLI1, PORCN, ENSG00000233396, ZNF473CR, RAB11A, ITSN1, HECW2-AS1, GFM2, FRYL, AL592431.1, POLR2J4, KIF3B, NUCKS1, LINC01767, NXPE2, TARS2, ZNF217, THBS4, LAPTM4A, THADA, CPOX, ALKBH2, TMEM126A,
PPM1G, HAS1, ZFPL1, SNHG15, ENSG00000271784, ZCCHC17, TBC1D5, LINC02458, CKMT2-AS1, COL4A2, ENSG00000275198, EIF3E, TNFRSF14, TUBG2, ENSG00000235354, ECT2, CLP1, CLDN4, KIF1B, SAMM50, TCF3, NEDD1, LOC105373888, LOC100506235, AF111167.1,
AC090617.2, KDM4B, LOC105370777, AC078880.1, PACRGL, ENSG00000253543, MRPL24, RPS6, HMG20A, FAF1, HEPH, RIBC1, YJU2, LTBR, TRPM3, ICE1, DRC3, CDKN1B, IGF2BP3, UBB, CCDC192, FAM168A, MRPS15, RSBN1, AC068389.2,
LRP1, SCIRT, DLD, MIR100HG, MIR5700, TXNDC12, CENPU, AFG1L, AC074032.1, STAT6, ANGEL1, VTRNA1-2, SERINC1, KIF14, CEP104, DTWD1, DHDDS, TRIM15, NDEL1, RALGAPA2, LINC00687, CEP76, MFAP3, TAF13, MACROD1,
PRIM2, KMT5C, UBE4A, GID4, GARIN5A, SIRT2, VXN, IST1, BCAS3, SYT8, LUC7L2, SDF2L1, TM4SF4, AAGAB, PICK1, CLPX, AC087623.3, YAE1, GLUD1P3, SDCCAG8, ISG20L2, TRMO, ENSG00000223734, GTPBP8, TNIK,
DROSHA, VAMP1, DMXL1, AC103952.1, ENPP3, NUP155, DCAF17, ZNF250, AC073530.1, HACL2, PRR15, SET, ABI3BP, DENND4A, PAXBP1, TAF3, NME1, RAB1B, CDC14A, PNPLA6, POLDIP2, ZBTB40, ARHGAP1, ENSG00000144785, ENSG00000259641,
GSX2, AC018742.1, PGS1, NPC1, PXN-AS1, ACTB, EVI5L, MBP, RNU6-107P, EXOSC8, RRP15, RPS26, ENSG00000267375, ZEB2, TOX4, PSMG2, KLHL28, ERAL1, STARD3NL, NEURL4, RPL23, EDC3, PHF8, DGKQ, ENSG00000231294,
ZNF337, PAIP2, SPSB3, ISG15, SMYD3, NADK, LRPPRC, CDH3, POLR2M, TGFBR2, SUCLG1, HIST1H3B, ZNF821, PPM1H, RPS14, NSUN6, ENSG00000272921, AC123595.1, DBNL, AL160291.1, CDIN1, CUL5, RBM27, OAZ3, NKIRAS1,
ACOX1, BAZ1B, TIAL1, CYP4F12, UTP25, NSA2, METTL25, PSME2P3, TMEM198B, ENSG00000260572, ENSG00000226580, RPSA, RAB26, MCRIP2, PIGO-AS1, TRIM69, ABTB3, SLC28A2-AS1, CCDC38, ITFG2-AS1, ZNF576, MAIP1, DSG1-AS1, FASTKD4, SNRNP40,
TPD52L2, LINC02243, MIR759, CCDC25, ENSG00000260342, ZNF213-AS1, NDC1, PHF23, SNX17, UTP18, IL13RA2, GTF2H1, OSBPL10, PIDD1, WEE1, RNU6-952P, OR10J2P, DNAJB1, LPP, LINC02889, AL121759.2, ENSG00000255823, ENSG00000270177, WDR83, SNX1,
ALG1, BCL2L14, APTX, CLK2, MVB12A, HAPSTR1, CHLSN, LINC02747, NUP35, UBE2F, RN7SKP193, KHSRP, SLCO2B1, AC092675.1, LRP10, ENSG00000277599, KHDC4, TEF, CDK13, ANKRD55-AS1, KANSL1L, ANXA2, TMEM138, MRPL1, MED10,
PMF1, ARHGEF1, CDC42EP4, PLS1, AC242426.3, GOLGB1, NCAPG, LINC02331, RSPH3, ENSG00000277469, CCDC59, TYMS, ENSG00000277981, SDR16C5, CUTC, PRKRIP1, TXN, STRIP2, ELL3, TPR, SLC7A11, CLNS1A, LOC105372480, TRD-AS1, PSMC4,
SLPI, HAUS3, CDC14B, DST, EPHA1, ADAMTS7P4, DNAJC7, ERCC4, FEM1A, LINC02547, ATG101, LIMA1, ABCC3, EIF2B4, AIMP2, ZNF436, UGT2B7, CYB561A3, POLR2K, NAP1L4, AC011481.1, HSPB3, RPL32P3, PSMD8, ENSG00000260806,
NUP160, MLLT10, FAM76A, ASAH1, HDGF, ATP5PF, USP48, ENSG00000256643, FRMD5, SF3A2, BOD1L1, ENSG00000273432, PANK3, GORAB-AS1, SMAD7, TP53RK, GFM1, ENSG00000250770, PTGES3, LAMTOR5, GLYCTK, ENSG00000254552, ADGRA3, ZNF860, ISCA1,
CFAP418, REG4, ZNFX1, SP1, KIAA0319, CHMP7, LINC01392, GPR160, CADM1, LSM8, AL355112.1, DRG2, ADGRF4, HMGB3P22, TBC1D32, ENSG00000262304, LINC00310, TMF1, ZNF674-AS1, CCDC66, RPS17, LOC646012, ENSG00000261886, RBM6, LOC124901990,
TBCK, STYK1, AC020922.4, COX7A2, C9orf72, DCUN1D4, UBLCP1, GMDS, RAB4B, NOP56, UNC45A, BCL2L13, NR1H2, SLC30A6-DT, BOLA1, ZCCHC7, NHEJ1, ECI1, ZNF3, ENSG00000269054, PIN4, ENSG00000236643, PDCD1LG2, EIF3K, ENSG00000268061,
ABT1, WEE2-AS1, MRPL9, ENSG00000254791, ISY1-RAB43, DNAJC14, HOXA10, ATP5MC2, AC004870.2, RPL36, LINC01111, CASD1, SLC35C1, UBE2F-SCLY, RPL13, SAMD4B, ENSG00000278952

Factor: LHX2 (LIM homeobox 2)
